# mannose-ethanolamine phosphotransferase activity

Organism: Aspergillus nidulans FGSC A4
Source: Gene Ontology annotations
Aspect: molecular function
Evidence codes: IBA biological aspect of ancestor; IEA electronic annotation

Catalysis of the transfer of ethanolamine phosphate to a mannose residue in the GPI lipid precursor.

Genes annotated directly (3):
- las21 (mannose-ethanolamine phosphotransferase LAS21): enables, IBA; IEA
- ANIA_06589 (mannose-ethanolamine phosphotransferase GPI13): enables, IBA; IEA
- mcd4: enables, IBA; IEA

Identifier: GO:0051377
Synonyms: addition of ethanolamine phosphate to mannose of GPI precursor; EtN-P transferase activity
Parent terms: is a phosphotransferase activity, for other substituted phosphate groups
